Phenotype: metal resistance: decreased (copper(2+))
Species: Candida albicans SC5314
Database: Candida Genome Database phenotype annotations
Parent terms: is a metal resistance: decreased

Genes whose perturbation gives this phenotype (19):
- ADE5,7 (bifunctional aminoimidazole ribotide synthase/glycinamide ribotide synthase): null, homozygous diploid, classical genetics PMID:17600079
- CRP1 (Crp1p): null, homozygous diploid, classical genetics PMID:27362522
- CUP2 (Cup2p): null, homozygous diploid, systematic mutation set, strongly sensitive PMID:20041210
- GZF3 (Gzf3p): null, homozygous diploid, systematic mutation set, strongly sensitive PMID:20041210
- KER1: null, homozygous diploid, classical genetics, more sensitive to copper sulfate PMID:40294162
- NDT80 (transcription factor): null, homozygous diploid, systematic mutation set, strongly sensitive PMID:20041210; null, homozygous diploid, classical genetics PMID:42042388
- PEP7 (Pep7p): null, homozygous diploid, classical genetics PMID:17005990
- RIM101 (alkaline-responsive transcriptional regulator): null, homozygous diploid, systematic mutation set, severely sensitive PMID:20041210
- SEF2 (Sef2p): null, homozygous diploid, systematic mutation set, strongly sensitive PMID:20041210
- SFU1 (Sfu1p): null, homozygous diploid, systematic mutation set, severely sensitive PMID:20041210
- SKO1 (Sko1p): null, homozygous diploid, systematic mutation set, strongly sensitive PMID:20041210
- TFP1 (H(+)-transporting V1 sector ATPase subunit A): null, homozygous diploid, classical genetics PMID:26255859
- TUP1 (chromatin-silencing transcriptional regulator): null, homozygous diploid, systematic mutation set, severely sensitive PMID:20041210
- VMA7 (H(+)-transporting V1 sector ATPase subunit F): null, homozygous diploid, classical genetics PMID:15870472
- VPS11 (tethering complex subunit): null, homozygous diploid, classical genetics PMID:12796286
- VPS15 (ubiquitin-binding serine/threonine protein kinase): null, homozygous diploid, large-scale survey PMID:24363364
- VPS34 (phosphatidylinositol 3-kinase): null, homozygous diploid, classical genetics PMID:17600079; null, homozygous diploid, classical genetics PMID:15870472
- VPS51 (Vps51p): null, homozygous diploid, large-scale survey PMID:24363364
- ZCF31 (Zcf31p): null, homozygous diploid, systematic mutation set, strongly sensitive PMID:20041210
